GO term: negative regulation of androgen biosynthetic process
Species: Mus musculus
Database: Gene Ontology annotations
Description: Any process that stops, prevents, or reduces the frequency, rate or extent of androgen biosynthetic process.
Identifier: GO:2000180
Synonyms: negative regulation of androgen anabolism; negative regulation of androgen biosynthesis; negative regulation of androgen formation; negative regulation of androgen synthesis
Parent terms: is a negative regulation of steroid biosynthetic process; is a negative regulation of hormone biosynthetic process
Regulates: negatively regulates androgen biosynthetic process
Aspect: biological process
Evidence codes: IEA electronic annotation; ISO sequence orthology; ISS sequence or structural similarity

Genes annotated directly (1):
- Wnt4 (WNT family member 4): involved in, ISS; IEA; ISO
